Disease: Extraskeletal Myxoid Chondrosarcoma
Species: Homo sapiens
Database: DisGeNET, all sources
UMLS: C1275278
Class: Neoplastic Process

Score 0.3 or more (5):
- NR4A3 (nuclear receptor subfamily 4 group A member 3)
- TAF15 (TATA-box binding protein associated factor 15)
- TFG (trafficking from ER to golgi regulator)
- EWSR1 (EWS RNA binding protein 1)
- TCF12 (transcription factor 12)

Score below 0.1, mostly text-mined (45):
- CHN1 (chimerin 1)
- OSCP1 (organic solute carrier partner 1)
- TEC (tec protein tyrosine kinase)
- FUS (FUS DNA/RNA binding protein)
- PPARG (peroxisome proliferator activated receptor gamma)
- SIX3 (SIX homeobox 3)
- AMHR2 (anti-Mullerian hormone receptor type 2)
- BCL2 (BCL2 apoptosis regulator)
- CTNNB1 (catenin beta 1)
- DDIT3 (DNA damage inducible transcript 3)
- DPP4 (dipeptidyl peptidase 4)
- ESRRB (estrogen related receptor beta)
- HDAC1 (histone deacetylase 1)
- HRAS (HRas proto-oncogene, GTPase)
- HSPA8 (heat shock protein family A (Hsp70) member 8)
- IFNA1 (interferon alpha 1)
- IFNA13 (interferon alpha 13)
- INSM1 (INSM transcriptional repressor 1)
- KIT (KIT proto-oncogene, receptor tyrosine kinase)
- MAP2 (microtubule associated protein 2)
- MCM7 (minichromosome maintenance complex component 7)
- MYB (MYB proto-oncogene, transcription factor)
- MYBL1 (MYB proto-oncogene like 1)
- MYC (MYC proto-oncogene, bHLH transcription factor)
- NFATC2 (nuclear factor of activated T cells 2)
- PLAG1 (PLAG1 zinc finger)
- PLAGL1 (PLAG1 like zinc finger 1)
- PTEN (phosphatase and tensin homolog)
- RET (ret proto-oncogene)
- SGTA (small glutamine rich tetratricopeptide repeat co-chaperone alpha)
- SMARCB1 (SWI/SNF related BAF chromatin remodeling complex subunit B1)
- SSX2 (SSX family member 2)
- SS18 (SS18 subunit of BAF chromatin remodeling complex)
- TP53 (tumor protein p53)
- CLDN6 (claudin 6)
- BCL2L11 (BCL2 like 11)
- TUBB3 (tubulin beta 3 class III)
- PPARGC1A (PPARG coactivator 1 alpha)
- UBE2S (ubiquitin conjugating enzyme E2 S)
- HDAC7 (histone deacetylase 7)
- ANO1 (anoctamin 1)
- SOX6 (SRY-box transcription factor 6)
- CREB3L2 (cAMP responsive element binding protein 3 like 2)
- ZC3H12A (zinc finger CCCH-type containing 12A)
- MIR106B (microRNA 106b)
